Gene set: smith-lemli-opitz syndrome
Species: Homo sapiens
Database: Harmonizome dataset DISEASES Text-mining Gene-Disease Association Evidence Scores
Description: OMIM mapping confirmed by DO. [LS]. (Human Disease Ontology, DOID_14692)
Set type: disease
Association: gene-disease associations from automated text-mining of biomedical literature
Measurement: association by text-mining

Genes (77):
- DHCR7 (7-dehydrocholesterol reductase)
- SC5D (sterol-C5-desaturase)
- MSMO1 (methylsterol monooxygenase 1)
- EBP (EBP cholestenol delta-isomerase)
- SHH (sonic hedgehog signaling molecule)
- NSDHL (NAD(P) dependent 3-beta-hydroxysteroid dehydrogenase NSDHL)
- FDFT1 (farnesyl-diphosphate farnesyltransferase 1)
- SCAP (SREBF chaperone)
- ACAD8 (acyl-CoA dehydrogenase family member 8)
- STS (steroid sulfatase)
- FKBP14 (FKBP prolyl isomerase 14)
- ACADSB (acyl-CoA dehydrogenase short/branched chain)
- SMO (smoothened, frizzled class receptor)
- ROGDI (rogdi atypical leucine zipper)
- AUH (AU RNA binding methylglutaconyl-CoA hydratase)
- BCKDK (branched chain keto acid dehydrogenase kinase)
- KIF27 (kinesin family member 27)
- DHCR24 (24-dehydrocholesterol reductase)
- TMEM216 (transmembrane protein 216)
- KIF7 (kinesin family member 7)
- HSD17B1P1 (hydroxysteroid 17-beta dehydrogenase 1 pseudogene 1)
- HSD3B1 (hydroxy-delta-5-steroid dehydrogenase, 3 beta- and steroid delta-isomerase 1)
- SIX3 (SIX homeobox 3)
- PAG1 (phosphoprotein membrane anchor with glycosphingolipid microdomains 1)
- HMGCS2 (3-hydroxy-3-methylglutaryl-CoA synthase 2)
- PTCH1 (patched 1)
- CYP27A1 (cytochrome P450 family 27 subfamily A member 1)
- MKS1 (MKS transition zone complex subunit 1)
- MVK (mevalonate kinase)
- ADAM19 (ADAM metallopeptidase domain 19)
- GRM8 (glutamate metabotropic receptor 8)
- ABCA1 (ATP binding cassette subfamily A member 1)
- TMEM67 (transmembrane protein 67)
- SREBF2 (sterol regulatory element binding transcription factor 2)
- COASY (Coenzyme A synthase)
- ADSL (adenylosuccinate lyase)
- CDON (cell adhesion associated, oncogene regulated)
- EVC2 (EvC ciliary complex subunit 2)
- DHRS9 (dehydrogenase/reductase 9)
- INSIG1 (insulin induced gene 1)
- POR (cytochrome p450 oxidoreductase)
- CYP7A1 (cytochrome P450 family 7 subfamily A member 1)
- INSIG2 (insulin induced gene 2)
- PTCH2 (patched 2)
- HSD17B10 (hydroxysteroid 17-beta dehydrogenase 10)
- GAS1 (growth arrest specific 1)
- HIP1 (huntingtin interacting protein 1)
- ZIC2 (Zic family zinc finger 2)
- APOE (apolipoprotein E)
- AFP (alpha fetoprotein)
- CFL1 (cofilin 1)
- ALDH5A1 (aldehyde dehydrogenase 5 family member A1)
- OTX2 (orthodenticle homeobox 2)
- IMPDH1 (inosine monophosphate dehydrogenase 1)
- LCAT (lecithin-cholesterol acyltransferase)
- DECR1 (2,4-dienoyl-CoA reductase 1)
- FPR1 (formyl peptide receptor 1)
- GLI1 (GLI family zinc finger 1)
- FADS1 (fatty acid desaturase 1)
- SLC25A16 (solute carrier family 25 member 16)
- LIG3 (DNA ligase 3)
- OXTR (oxytocin receptor)
- ANXA7 (annexin A7)
- CAV1 (caveolin 1)
- SRY (sex determining region Y)
- HMGCR (3-hydroxy-3-methylglutaryl-CoA reductase)
- RHO (rhodopsin)
- POMC (proopiomelanocortin)
- IHH (Indian hedgehog signaling molecule)
- TP63 (tumor protein p63)
- INHA (inhibin subunit alpha)
- NOX1 (NADPH oxidase 1)
- ABCG1 (ATP binding cassette subfamily G member 1)
- FGF19 (fibroblast growth factor 19)
- FOXL2 (forkhead box L2)
- ARSH (arylsulfatase family member H)
- LRP2 (LDL receptor related protein 2)
